Organism: Homo sapiens
Source: ChEA3 tissue library, prostate
Content: genes co-expressed with the factor in samples of this tissue

Co-expressed genes (300):
CMTM8, IL1R2, GOLT1A, RP11-562I5.1, NONOP2, WDSUB1, TTC32, AC125232.1, SETD9, ENO1P1, MAIP1, TMEM81, RARB, UBE2FP1, LYG1, ASPRV1, NIF3L1, NEURL3, GORAB, FAM89A, RP11-694I15.7, RTP4, RP11-111H13.1, ZBTB49, FCF1P2,
MORN2, UNC50, TP53BP2, PDCL3, RASL11B, PJVK, UCN, RDH14, TMEM37, POMC, RAB28, C1D, C2orf42, RP11-638I8.1, RPIA, CNST, FAHD2CP, RPS27, BTG3, HOXD4, FKBP1B, FCHO2, OR7E91P, ZNF670, CXCR2P1,
TADA1, GJC2, TANK, KCMF1, IRF2BP2, OXER1, PPP2R5A, XXCOS-LUCA11.5, AC008074.5, ZNF165, RBM44, HYAL1, ANKRD53, RFX8, TMEM185B, PIGF, ZNF501, FTOP1, ACVR1C, BLOC1S4, HSD11B1, AC013264.1, AC007969.5, CAMKMT, TNFAIP6,
COQ10B, NLRC4, ESPNL, ADGRF3, HOXD1, REN, CASP3, KBTBD8, VAX2, GPR75, RPL15P3, RPL31P20, ACVR1, AC006011.4, SPATA31H1, SIAH2, CLEC4F, AC093162.5, CIMIP2C, NDUFAF4P3, NMI, CCR3, ZFAND2B, TACR1, ECEL1,
SMIM20, NCK1, IL18RAP, MED28P3, DNAJC19P5, LAPTM4A, RP11-401N16.2, RP11-348H3.2, AL513523.1, AL513523.2, M1AP, AC097359.2, DUSP10, GPR27, ABCG5, INPP1, NRADDP, SNX25P1, SERTAD2, HMGB1P3, RAB1A, HAPLN2, MTND5P25, LYN, EGR4,
OSBPL11, KCNS3, RP11-366M4.11, MATN3, RRH, RPSAP18, TNN, SALL3, TIFA, DDX1, GCSAM, FOXN2, QPCT, SELENOK, RP11-177C12.1, AC010733.5, TENT4A, RP11-724O16.1, SLC25A20, DOK1, UBE2E3, EIF1B, HMGB1P31, CRYBA2, KCNK1,
MFSD2B, CDK7, SLC9C1, ANAPC10, CRIPT, DRC1, EEF1B2, GPR55, RP13-512J5.1, PELI1, BBS12, RPS3A, TTC33, TMEM198, SRSF7, DHRS9, TMEM150A, RPS27A, MXD1, OXSR1, MKRN2OS, HOXD3, PPTC7, RP4-612B18.3, SHLD3,
STAT4, ADRA2B, CCDC121, LGALSL, MMADHC, BCL2L11, CATSPERE, AC009060.2, GPBAR1, ICOS, GRHL1, JTB, CDKN2AIP, KLHDC8A, ANKDD1B, COP1, CHST13, NXNL1, LY75, KCNIP3, MCEE, PRSS42P, PCGF1, SNTG2, CROCC2,
EGLN1, AC125238.3, RP11-397E7.4, LBX2, RP11-443P15.2, CHAC2, PUM2, COA6, HELQ, CYB561D2, RPL37A, RASSF1, TLR1, ERFE, ZPBP2, ARHGEF33, MAP3K19, SLC23A3, MAP10, CNOT11, IL36R, SPINK8, C1GALT1C1L, PARL, XRCC4,
SIX2, CFAP96, FCRLA, SPINK2, MGARP, SGPP2, CDK15, CLXN, SESTD1, ARL6IP6, LSM6, SLC51B, MYD88, AC021106.1, PLCD1, AC090958.1, RPSAP70, PCBP1, CIB4, SPRTN, SNORC, H3P16, MCUB, CD55, KLHDC8B,
IL18R1, NRROS, ABCB10, LZTFL1, CD200R1, SLC6A1, TIMM8AP1, RP11-573D15.1, ZNF311, WDR53, SLC26A9, RUFY4, KY, FAM177B, CCRL2, DUSP12, CYP26B1, HIGD1A, PRSS44P, CDV3, INKA1, RAP2B, IRAK2, KLKB1, SDHAP3,
MTX2, PDE6D, ENSAP2, STAG1, HTR2B, SCN5A, TAF7L, VRK2, PMAIP1, KCNK2, ANXA2R, STK32B, CCR2, NHEJ1, HRH1, CTC-441N14.4, NFE2L2, USP38, ZSCAN12P1, S100A13, ADIPOR1, NAT8B, PITX2, RPL23AP24, KLHL2

Transcription factor: KLF11 (KLF transcription factor 11)
